# No surgery/amputation of toe/leg 5540 0

Organism: Homo sapiens
Source: Enrichr library UK Biobank GWAS v1
Set type: genes mapped to variants associated with a trait
Resource: https://www.ukbiobank.ac.uk/tag/gwas/

Genes (610):
RCHY1, RASD2, PCTP, DIPK2A, PPM1L, ULK4, RAB31, LINGO2, POR, EPB41L3, SI, SV2C, PJA1, RUNX1T1, TRIM56, GSDMC, CNTNAP5, AFF3, FAM13A, DCAF12L2, GIN1, NRP2, CYLC2, MINAR1, ABCA12,
CCN2, PRR16, KDM7A, DAGLA, C5orf63, ZNF521, BANK1, TECTA, C20orf96, SAMD9, RPA4, SPATS2L, SNX8, ZFHX3, SPANXN1, MIS18BP1, VWA8, OR5H2, CNGA2, CAPN13, SETBP1, SLC10A2, KCNG4, RASL12, RBMS2,
CYTIP, ARSJ, EFNB2, SMC6, RPS6KA5, VPS13B, LRRTM4, PCBD1, GALNTL6, TRABD2B, ANO3, PAPOLB, OR4C12, ATP9B, KIAA0825, CSMD3, MEF2C, TRANK1, ETV3, NDP, ATP12A, KCNV1, GBE1, TMEM114, ARHGAP32,
TFB2M, SLC22A23, OR4A5, RPTOR, KCNMB2, UBQLN2, TRPS1, GALNT1, ELF5, APBA1, ZNF479, ACTRT2, SSPN, PDGFD, MACROD2, TMTC3, ELP4, LINC01550, NEK7, TMEM132B, ATP8B4, LGALS16, PTPRK, CDC73, SLIT2,
NDUFB10, BMAL1, ATP8B1, FSTL5, KCNQ3, CNTNAP2, FOCAD, OBI1, FOXC1, CFAP58, RBFOX1, AGBL1, LUZP2, CEP112, PUDP, OXSR1, MTMR2, DENND11, BRWD3, SH3TC2, OR51L1, PDE5A, TRIM64C, KLHL1, RHBDL3,
ERBB4, SOX5, CCNH, KAZN, BIN3, SLITRK5, DRD3, ZNF532, SPATA31E1, COBLL1, JPH1, KIAA1549L, VWF, KCTD8, CA10, HS1BP3, PID1, AMY1C, CXXC4, LSAMP, SHANK2, GPR158, SPRY1, VSTM4, KCNAB1,
DDAH1, PLSCR5, CCDC174, SLC28A3, ZNF564, OR9K2, ZNF14, CTNNA3, GYPC, CSTF2T, GAL3ST2, CPXCR1, GRB14, PHYHIP, TBL1XR1, FHIT, SLC44A5, KCNB1, IL1RAPL1, PIK3C3, CFTR, ZNF699, DIPK2B, CDH18, CNTN3,
ERICH1, CASR, KCNT2, GPBP1, UNC80, PJA2, INSR, PLLP, SLITRK2, PTCHD1, CCBE1, LMO1, LRFN4, ATP6V1C2, DIAPH2, ATP2B1, SLC71A3P, NOG, GATA3, NEDD1, NTRK2, CSMD1, ADAM29, RCL1, KLHL29,
HNF4G, EPCAM, ATP11C, DPYSL3, SIX1, LRRC30, STOX1, CELF2, KHDRBS2, BCOR, RERGL, PRIM2, CIMAP3, FZD5, MYOF, MGAT4C, IQSEC1, BAIAP2, CDK5RAP2, WRN, DAB2IP, COP1, ATP2A3, MTRNR2L11, STPG2,
SOX2, OSBP2, TSHZ2, SYNCRIP, PODN, PLA2G7, ST6GAL1, STK32B, MMP13, NECTIN3, DNASE2B, KLF12, ZFP36L1, LHFPL1, KCNMA1, CCNB2, GPATCH2, COBL, CITED2, CTDP1, GPR75-ASB3, TBC1D23, ARL8B, C11orf87, SCD5,
ZNF474, BMAL2, CD109, PABPC4L, JADE1, SALL3, INSYN2A, LIPH, SNX16, TTF2, NOSTRIN, SRSF6, RAB6C, GNPDA2, DPH6, TSPAN5, LINC01548, RFFL, SATB2, LINC03122, LMBR1, TUB, GRID1, LHX1, NKIRAS1,
ACAP2, ABTB3, CHAF1A, ADCY9, SMAD1, MLH1, ALG10B, COL8A1, NCAM1, SYT1, LURAP1L, SOCS5, OR2AG2, GSTA5, NLGN4X, RTN1, S100A2, TENT5D, NRG1, ARL4A, PRR23E, ASB14, NPFFR1, KCNK9, SLITRK1,
RIOK3, CDYL, RTTN, IRX2, GMCL1, FHL2, RNLS, HERC4, APOOL, ALDH8A1, IAH1, DNAJC1, KCNT1, MICAL3, SMYD3, DIS3, LMNTD1, BMP2, SFMBT2, TENM2, HK1, ST3GAL1, DCHS1, MYCN, MAMLD1,
IL13RA1, BABAM2, CDH7, CNGB3, CELF4, MARCHF1, ZFP42, FAM194C, POLR2M, CXCL12, TRAM1L1, EN1, GTSCR1, SLC6A15, CBX3, ISX, EYA2, GUCY1A1, GOT2, INTS6, OSBPL3, TMTC4, HNRNPA3, RERE, SGCD,
PHF24, THSD4, KDM4C, ARHGAP15, HCRTR2, NPAS2, PKIB, AMPD3, CDH5, ASS1, TBX5, DMRT2, MMAA, GLUD2, BASP1, CHL1, RPS24, PDPN, SPTLC2, EPHA7, KIT, OR2K2, DYSF, SLC46A3, EDDM3A,
AKAP3, PRMT6, RORA, USP25, WWOX, SORCS1, EXOSC9, HK2, ZFPM2, IMMP2L, TMEM64, KIF2A, SPHKAP, SLC35B3, GRIN3A, LYZL1, ANGPT1, FMN2, CD2AP, KLHL3, BDH2, ANXA10, PCDHAC2, PAX1, OR6Y1,
SNTG1, CDH9, USP12, LRP1B, IGFBPL1, SIPA1L1, PALM2AKAP2, HTR7, GPATCH1, DYNC1I1, TLE4, SEMA3A, NUP35, EVC, TSPAN14, FBLN2, AGAP1, CRADD, EPDR1, DNTTIP2, DGKG, MBNL3, CRABP1, TMEM135, RASGRF2,
CDH11, FAT1, OLFM4, CD82, TSN, ZNF675, CAMTA1, FAM204A, ACTR3B, DIAPH3, TECRL, EEPD1, NKX2-2, AMER2, CRP, ITPR1, UGT8, GALNT18, LZTS1, TBX3, CHRM2, PTCH1, MLIP, KLHL4, REDIC1,
C10orf90, GRM8, PAM, SEL1L, RFC3, PARN, ADCY2, SEC23A, GRID2, ADAM7, SYT14, TEAD1, HELT, PITX2, MAP2K2, KCND2, FGFR2, ARHGEF10L, CCDC171, CMBL, FOXO3, LPIN2, RHOJ, VPS41, TECTB,
ST6GAL2, LINC01098, NTMT2, TBC1D5, ADGRL3, DHX15, LINC01599, DAB1, ERC2, EYS, EFNA5, PADI2, NR1H2, PMS2, IDO1, SRRM4, PAWR, MS4A4E, NKX6-1, PCDH7, PLD5, PCDH18, ROBO1, PLCH2, TLN2,
CCDC54, DUSP26, LGSN, AHR, ALG10, RNASE1, NOX3, IPO8, KIR3DX1, RAD51AP2, ZEB2, COXFA4, BNIP5, RPP40, MAML3, USP24, TSC22D2, LMX1B, TCF4, GPNMB, SHQ1, CHRM3, NKAIN3, C9orf72, THSD1,
KIAA1958, MAP1S, AHCYL2, CENPC, BSDC1, NAALADL2, GPR180, TOX, SPP2, IGFBP7, RXFP2, CCL23, SLC71A2, DEUP1, BOD1, TBL1X, SLC25A26, NKAIN2, DOCK9, RRN3, GUCD1, PIK3CG, TTC4, INHBA, TNMD,
MSR1, TAT, ANKH, KBTBD8, LINC02898, TENM3, COL24A1, NCAM2, SENP6, CACNA1E, SLC9A2, TMEM132C, STAG2, SUGCT, KLHL13, CACNA1D, PTGFR, SPIRE2, RAB27A, SLC35G1, PDLIM7, PANX1, GBA2, KCNA10, STAP1,
TMX1, PALB2, FAM47E-STBD1, UTP14A, CHODL, C1orf116, DST, RPL34, CARD18, LINC00923, SRGAP3, FBXO15, SPRR1B, IRF8, DSC3, CRACR2A, SPOCK3, LEPR, DCHS2, GRM7, TSPAN17, GDA, ENOX1, ADAMTS12, DKK1,
PRKAG2, HDGFL1, CATSPERB, PTPRT, KSR2, COPG2, APOL6, HPSE2, GRK3, BBX
